regulation of calcium ion import
Sus scrofa, Gene Ontology annotations

Any process that modulates the rate, frequency, or extent of the directed movement of calcium ions into a cell or organelle.

Identifier: GO:0090279
Parent terms: is a regulation of calcium ion transport
Regulates: regulates calcium ion import
Child terms with annotated genes: positive regulation of calcium ion import (7); negative regulation of calcium ion import (1); regulation of calcium ion import across plasma membrane (3)
Aspect: biological process
Evidence codes: IEA electronic annotation

Genes annotated directly: involved in, IEA (6):
- EGF (epidermal growth factor)
- CAV3 (caveolin 3)
- WNK3 (WNK lysine deficient protein kinase 3)
- PLPP4 (phospholipid phosphatase 4)
- LOC100158069 (Fc receptor-like protein 3)
- CTNNB1 (catenin beta 1)

Further genes annotated to more specific terms (9):
- CCL2 (chemokine (C-C motif) ligand 2)
- CXCL12 (C-X-C motif chemokine ligand 12)
- EPPIN
- FYN (FYN proto-oncogene, Src family tyrosine kinase)
- GCG (glucagon)
- GRM6 (glutamate metabotropic receptor 6)
- MS4A1 (membrane spanning 4-domains A1)
- PDGFB (platelet derived growth factor subunit B)
- PDGFRB (platelet derived growth factor receptor beta)
